Organism: Homo sapiens
Source: ChEA3 tissue library, circulatory
Content: genes co-expressed with the factor in samples of this tissue

Co-expressed genes (300):
E2F3P2, CCN5, BRINP1, CYP19A1, SBSN, CLEC2A, AC092718.1, RP11-824M15.3, RP11-228G3.1, FLYWCH1P1, AIG1, CTSL, RP3-354N19.1, RP11-756P10.7, AP000457.2, OR1N1, RP11-757O6.7, OR10G5P, TOPORSLP, FAM90A6P, RP11-432M8.12, KLF8P1, HAO2, PPL, ZBTB7C,
RP11-152F13.10, RP11-507K12.1, HSD3B7, PRKAG3, GRPEL2P1, BOD1P1, IRX1, MMP27, STON2, CDON, PHB1P21, RP11-379P1.4, RP11-408E5.6, CTD-2547E10.3, AC103563.7, OR2M1P, UBE2Q2P4Y, UBE2Q2P5Y, OR2A1, KCNK15, OR5H7P, NR0B1, QRSL1P2, ENPP2, RPTN,
OR2B7P, OR13F1, FAT3, DNM1P47, RP11-702M1.2, FRRS1, LGR6, ZSWIM1, RP11-1H15.1, RP11-403I13.4, TWIST1, ELOA3BP, AOX1, GPR79P, SPTBN4, PAMR1, SPATA20P1, SLC9A9, CTSK, RP11-37O16.8, PCDH18, KCND2, SP9, GRIA3, RP11-863N1.4,
EIF3KP1, OR13C4, IGKV2OR2-10, AC127070.1, RP11-231C18.3, DRD1, OR4C49P, RIMKLBP2, RP11-1236K1.8, RIMBP3, TNNC2, RP11-347H15.1, AC005086.3, RP11-439M15.1, RP11-395C17.1, AC090625.1, PRKG2, TBX15, SNURF, CH17-39B16.2, YBX1P7, CACNA1G, NEK4P1, PKD1L2, FAM106DP,
CYP4F23P, SNX29P1, CDC14B, RP13-619I2.2, OR13E1P, RP3-455E7.1, RP11-638L3.2, MTATP6P7, ENPP7P12, LAMA1, OR56B3P, RP11-458D21.5, PNMA8B, ENPP7P1, HMGN2P35, HSPA1B, ADAM24P, IL36R, PCNPP4, SERPINB3, AC130360.8, SCG2, OR1J1, RP11-644F5.12, SLC1A6,
KANK2, PTGFR, HTR2B, EEPD1, USP17L11, OLFML1, KCNJ12, PLEKHF1, RP11-476I15.5, SMYD3, AC003989.4, GPR137C, RP1-62D2.4, PDGFRB, DHRS7, CTSLP8, RP3-344J20.3, RP11-113A11.3, SERPINA7, INMT, EML2, KHDRBS3, RP11-432M8.3, RP11-498M14.2, GPNMB,
PAX3, CTB-159G17.4, MCHR1, MBP, DPYD, RP11-420K14.2, RP13-39P12.2, AC008171.1, OR52E1, RP11-465I4.3, UQCRBP3, RP11-781M16.1, ELOBP4, RP11-822E23.4, RXFP4, KRT8P19, NMNAT1, ROR2, MAB21L1, ZNF143, SDHAP1, SNX9, TAS1R3, FBXO8, RUBCNL,
OR1H1P, RP11-506H20.2, FAIM2, OR5BJ1P, SLC2A5, DYNC2H1, BEST1, GLDN, PDZRN3, IL7, AP004289.1, LIPC, RP11-49K24.9, PRNP, RP11-3B7.7, LCNL1, EEIG2, ANK2, TBC1D3I, RTL1, MARK2P13, SERINC1, CSPG4P5, RPL26P35, AKR1E2,
AC003005.4, BTN3A1, PLIN2, GH2, RPL37P3, RP11-122G18.9, RP11-73E6.2, RP11-343C2.9, SEPTIN1, AP002530.2, NDUFB4P1, ZNF417, RP11-603K19.1, RP11-548K12.2, NEK10, FZD1, TRIM2, SPAG16, RP11-432L12.1, ADAM1A, SLC66A3, CLCA2, RP11-293K19.1, RP11-452N17.1, RNASEL,
AC073850.6, AC012362.3, EED, FAM90A14, ARL4C, TLN2, KRT8P44, CTD-2535L24.2, AC023908.1, GALM, NBPF19, SLC28A2, ACTG1P10, SLC27A1, SNX18, RP1-179P9.3, UNGP3, PLXNC1, HTATSF1P2, ENPP5, LSM1P2, ZCWPW1, ZMAT5, RDH5, KCTD18,
PYROXD2, PRDM6, RP4-777O23.3, ATP2B1, GYPC, CFAP299, ERICH1, PSG10P, AKAP8P1, STAT2, RP11-417B4.3, CYBRD1, DNM1, NRXN2, SLC38A6, HSPD1P9, BOC, MICOS10P2, ACTR3BP4, SYAP1, OR52W1, C5, SLC44A3, SLC25A15P5, TRPC6,
OTUD7A, RPS27P16, THBS2, RP11-367O10.1, DUSP10, AC130360.7, RP11-175B9.2, BCAS1, AF196972.3, ARMH4, WIPI1, PSG6, FAS, RP1-128O3.6, SPCS1, RP13-580B18.2, ENPP7P8, ZNF226, HTR5A, NPM1P33, EFCAB12, PDGFRA, ANKAR, TRIM23, DIRAS2

Transcription factor: TP63 (tumor protein p63)
